# MAPKAPK2 (MAPK activated protein kinase 2)

Organism: Homo sapiens
Source: PTMsigDB
Category: kinase substrate sites from in vitro kinase-to-phosphosite screens

Substrates and sites (125):
- FLNB (filamin B): S1336
- CALU (calumenin): T65
- IRS2 (insulin receptor substrate 2): S1203
- CCDC6 (coiled-coil domain containing 6): S323
- ATF2 (activating transcription factor 2): S62; T69; T71
- MISP (mitotic spindle positioning): S400
- PSMD12 (proteasome 26S subunit, non-ATPase 12): S315
- AKAP12 (A-kinase anchoring protein 12): S181
- KRI1 (KRI1 homolog): S93
- GATAD2A (GATA zinc finger domain containing 2A): S100; S114
- GAGE12F (G antigen 12F): T40
- PPA2 (inorganic pyrophosphatase 2): S316
- DYNC1LI1 (dynein cytoplasmic 1 light intermediate chain 1): S516; T518
- ATXN2L (ataxin 2 like): S111; S559
- CEP170 (centrosomal protein 170): S881
- SPTBN1 (spectrin beta, non-erythrocytic 1): S14
- NCOA7 (nuclear receptor coactivator 7): S104
- GYS1 (glycogen synthase 1): S663; S581
- SVIL (supervillin): S221
- NSUN2 (NOP2/Sun RNA methyltransferase 2): S716
- VHL (von Hippel-Lindau tumor suppressor): S15
- XRCC6 (X-ray repair cross complementing 6): S477
- KHSRP (KH-type splicing regulatory protein): S184
- RPS6KA3 (ribosomal protein S6 kinase A3): S715
- TRAFD1 (TRAF-type zinc finger domain containing 1): S327
- CAPZB (capping actin protein of muscle Z-line subunit beta): S207
- NEK9 (NIMA related kinase 9): S29
- RCN1 (reticulocalbin 1): T76
- PALLD (palladin, cytoskeletal associated protein): S479
- PRKRA (protein activator of interferon induced protein kinase EIF2AK2): S18
- CAD (carbamoyl-phosphate synthetase 2, aspartate transcarbamylase, and dihydroorotase): S1038
- PARG (poly(ADP-ribose) glycohydrolase): S178
- SRPK1 (SRSF protein kinase 1): S35
- ATF7 (activating transcription factor 7): T51; T53
- MKI67 (marker of proliferation Ki-67): S308
- RBBP4 (RB binding protein 4, chromatin remodeling factor): T144
- SHTN1 (shootin 1): T537
- NKRF (NFKB repressing factor): S618
- ZNF768 (zinc finger protein 768): S97
- RPRD1A (regulation of nuclear pre-mRNA domain containing 1A): S73
- NUP50 (nucleoporin 50): S221
- RTN3 (reticulon 3): S204
- CRKL (CRK like proto-oncogene, adaptor protein): S42
- EIF3E (eukaryotic translation initiation factor 3 subunit E): S442
- ACIN1 (apoptotic chromatin condensation inducer 1): S525
- HSPB1 (heat shock protein family B (small) member 1): S83; S15
- TERF2IP (TERF2 interacting protein): S203
- CLTA (clathrin light chain A): S124
- RDX (radixin): S533
- PRRC2C (proline rich coiled-coil 2C): T1980
- HNRNPD (heterogeneous nuclear ribonucleoprotein D): S190; T193
- TACC2 (transforming acidic coiled-coil containing protein 2): S395; S399
- DOCK7 (dedicator of cytokinesis 7): S1392
- ALDOA (aldolase, fructose-bisphosphate A): T49
- PEA15 (proliferation and apoptosis adaptor protein 15): S116
- RABEP1 (rabaptin, RAB GTPase binding effector protein 1): S407
- SPAG7 (sperm associated antigen 7): S158
- GORASP2 (golgi reassembly stacking protein 2): S383
- CCDC9 (coiled-coil domain containing 9): T381
- TRIM28 (tripartite motif containing 28): S757
- UBR4 (ubiquitin protein ligase E3 component n-recognin 4): S178; S181
- AFAP1 (actin filament associated protein 1): S265; S668
- ARID1A (AT-rich interaction domain 1A): S363; S1182
- HIBADH (3-hydroxyisobutyrate dehydrogenase): S88
- TRAP1 (TNF receptor associated protein 1): S515
- ABCC1 (ATP binding cassette subfamily C member 1 (ABCC1 blood group)): S800
- EIF5 (eukaryotic translation initiation factor 5): S10
- TBC1D25 (TBC1 domain family member 25): S506
- SET (SET nuclear proto-oncogene): S108
- FUBP1 (far upstream element binding protein 1): S630
- AHNAK (AHNAK nucleoprotein): S41; T3716; T4564
- JPT2 (Jupiter microtubule associated homolog 2): S97
- HNRNPH1 (heterogeneous nuclear ribonucleoprotein H1): S23
- CIAPIN1 (cytokine induced apoptosis inhibitor 1): T123
- CNOT12 (CCR4-NOT transcription complex subunit 12): S1383; S1385; S601
- RABEPK (Rab9 effector protein with kelch motifs): S82
- VASP (vasodilator stimulated phosphoprotein): T335
- NCAPH (non-SMC condensin I complex subunit H): S78
- POLR2A (RNA polymerase II subunit A): S1913; S1920; S1899; S1906; S1878; T1885
- ESYT1 (extended synaptotagmin 1): S1034
- PHC2 (polyhomeotic homolog 2): S166
- SCRIB (scribble planar cell polarity protein): S504
- MYO1E (myosin IE): S1002
- YAP1 (Yes1 associated transcriptional regulator): S109; S313; T119
- CTTN (cortactin): S282; S417
- SMC4 (structural maintenance of chromosomes 4): S22
- KSR1 (kinase suppressor of ras 1): S269
- DYNC1H1 (dynein cytoplasmic 1 heavy chain 1): S4162
- NIBAN2 (niban apoptosis regulator 2): S628; S633
- TBC1D9B (TBC1 domain family member 9B): S1238
- FLNA (filamin A): S2311; S2319
- PLIN3 (perilipin 3): S136
- GCN1 (GCN1 activator of EIF2AK4): S2657
- GFPT1 (glutamine--fructose-6-phosphate transaminase 1): S239; S243
- MARCKS (myristoylated alanine rich protein kinase C substrate): S26
- TFG (trafficking from ER to golgi regulator): S197
- SH3BP4 (SH3 domain binding protein 4): S131
- TOM1L1 (target of myb1 like 1 membrane trafficking protein): S321
- MACF1 (microtubule actin crosslinking factor 1): S4136; S3271; S2362
- NIFK (nucleolar protein interacting with the FHA domain of MKI67): T234; T238
- AIP (AHR interacting HSP90 co-chaperone): S159
- MAPKAPK2 (MAPK activated protein kinase 2): T334
- KIF1B (kinesin family member 1B): T601
- AMPD2 (adenosine monophosphate deaminase 2): S87
- DFFA (DNA fragmentation factor subunit alpha): S28
- TP53BP1 (tumor protein p53 binding protein 1): S552; S380
- NDRG3 (NDRG family member 3): S272
- BRAF (B-Raf proto-oncogene, serine/threonine kinase): S446
- LIMA1 (LIM domain and actin binding 1): S188
- TBC1D4 (TBC1 domain family member 4): S485
- SNRPE (small nuclear ribonucleoprotein polypeptide E): S89
- TSC22D3 (TSC22 domain family member 3): S42
- HERC2 (HECT and RLD domain containing E3 ubiquitin protein ligase 2): S2928
- RAMAC (RNA guanine-7 methyltransferase activating subunit): S36
- WRNIP1 (WRN helicase interacting protein 1): T116
- PCBP1 (poly(rC) binding protein 1): S190
- CAMSAP2 (calmodulin regulated spectrin associated protein family member 2): S1286; S437
- GTF2I (general transcription factor IIi): S210
- C2CD5 (C2 calcium dependent domain containing 5): S305
- TOP2A (DNA topoisomerase II alpha): S1247
- ZC3HC1 (zinc finger C3HC-type containing 1): T352
- CKB (creatine kinase B): T35
- DLGAP4 (DLG associated protein 4): S434; S438
- CHERP (calcium homeostasis endoplasmic reticulum protein): S904
- NUF2 (NUF2 component of NDC80 kinetochore complex): S171
